Gene set: TLR4 Signaling in Leukocytes
Species: Homo sapiens
Database: Enrichr library Elsevier Pathway Collection
Set type: genes taking part in a curated pathway
Resource: http://www.transgene.ru/disease-pathways/

Genes (56):
- CD86 (CD86 molecule)
- IRF3 (interferon regulatory factor 3)
- TRAF6 (TNF receptor associated factor 6)
- TICAM2 (TIR domain containing adaptor molecule 2)
- MAP2K3 (mitogen-activated protein kinase kinase 3)
- TRAF3 (TNF receptor associated factor 3)
- TNFSF10 (TNF superfamily member 10)
- TBK1 (TANK binding kinase 1)
- CCL5 (C-C motif chemokine ligand 5)
- MAP2K7 (mitogen-activated protein kinase kinase 7)
- MAP2K6 (mitogen-activated protein kinase kinase 6)
- MAPK8 (mitogen-activated protein kinase 8)
- TNFRSF1A (TNF receptor superfamily member 1A)
- IKBKE (inhibitor of nuclear factor kappa B kinase subunit epsilon)
- XBP1 (X-box binding protein 1)
- MAPK1 (mitogen-activated protein kinase 1)
- IKBKG (inhibitor of nuclear factor kappa B kinase regulatory subunit gamma)
- TAB2 (TGF-beta activated kinase 1 (MAP3K7) binding protein 2)
- CASP8 (caspase 8)
- TLR4 (toll like receptor 4)
- IRF5 (interferon regulatory factor 5)
- IL10 (interleukin 10)
- IL6 (interleukin 6)
- RIPK1 (receptor interacting serine/threonine kinase 1)
- MAP2K4 (mitogen-activated protein kinase kinase 4)
- IRF4 (interferon regulatory factor 4)
- IL12B (interleukin 12B)
- IFIH1 (interferon induced with helicase C domain 1)
- TRAF2 (TNF receptor associated factor 2)
- IFNA1 (interferon alpha 1)
- TAB3 (TGF-beta activated kinase 1 (MAP3K7) binding protein 3)
- MYD88 (MYD88 innate immune signal transduction adaptor)
- CD14 (CD14 molecule)
- CHUK (component of inhibitor of nuclear factor kappa B kinase complex)
- PLAAT4 (phospholipase A and acyltransferase 4)
- CXCL8 (C-X-C motif chemokine ligand 8)
- NFKBIA (NFKB inhibitor alpha)
- UBE2L3 (ubiquitin conjugating enzyme E2 L3)
- IRF7 (interferon regulatory factor 7)
- TAB1 (TGF-beta activated kinase 1 (MAP3K7) binding protein 1)
- ERAP2 (endoplasmic reticulum aminopeptidase 2)
- TRADD (TNFRSF1A associated via death domain)
- IL12A (interleukin 12A)
- MAP3K7 (mitogen-activated protein kinase kinase kinase 7)
- IKBKB (inhibitor of nuclear factor kappa B kinase subunit beta)
- TNF (tumor necrosis factor)
- IRAK1 (interleukin 1 receptor associated kinase 1)
- TGFB1 (transforming growth factor beta 1)
- IRAK4 (interleukin 1 receptor associated kinase 4)
- TIRAP (TIR domain containing adaptor protein)
- IL1B (interleukin 1 beta)
- LBP (lipopolysaccharide binding protein)
- TICAM1 (TIR domain containing adaptor molecule 1)
- IFNB1 (interferon beta 1)
- MAVS (mitochondrial antiviral signaling protein)
- FADD (Fas associated via death domain)
